Organism: Rattus norvegicus
Source: Rat Genome Database disease ontology annotations
Evidence codes: ISO sequence orthology

Genes annotated directly (2):
- Nsun6 (NOP2/Sun RNA methyltransferase 6): ISO from ClinVar PMID:25741868
- Ugp2 (UDP-glucose pyrophosphorylase 2): ISO from OMIM; ISO from ClinVar PMID:25741868

Disease: developmental and epileptic encephalopathy 83
A developmental and epileptic encephalopathy characterized by onset in the first days or months of life of frequent, usually refractory, seizures and profoundly impaired development that has material basis in homozygous or compound heterozygous mutation in the UGP2 gene on chromosome 2p15.
Identifier: DOID:0112218
Synonyms: Barakat-Perenthaler syndrome; DEE83; early infantile epileptic encephalopathy 83; EIEE83
Parent terms: is a early infantile epileptic encephalopathy; is a autosomal recessive disease; is a developmental and epileptic encephalopathy
